Organism: Homo sapiens
Source: GTRD 20.06
Method: at least one ChIP-seq meta-cluster of the factor in the promoter, -1000 to +100 bp from the transcription start site

Bound genes (1215):
ZBTB4, TSPOAP1-AS1, C12orf57, AC021491.1, LASP1, ENSG00000130703, H4C2, PET117, UBE2G2, WEE1, MIR22HG, AP003419.2, MT-CO3, PSMA3, MIF4GD-DT, ADGRG7, AL031848.2, GEMIN6, C9orf43, SCYL2, FAN1, PIP5K1B, CRKL, ANXA2R, ENSG00000224441,
AC020922.4, RPL3, ADPRS, RPL7L1, PNPLA6, DNMT1, AL359878.1, MTHFSD, PHTF1, LOC100996660, CACYBP, FBXL15, XTBD1, ENSG00000224086, NHERF1, CD70, GSEC, AC245052.1, CYLD, RPS2P1, SNORD104, MT-TY, SIX1, DCTN5, GATC,
ARID3A, PGPEP1, RPL27A, AUP1, SNORD25, EFHB, TMEM87B, POLR2D, AC007950.2, USP24, RBSN, NIBAN2, HEXD, ERN1, RPS18, MIR4638, AL590714.1, ATG101, H3-3B, FZD1, ATXN7L1, PHYHD1, SMG1, TUBB4B, DLST,
OR51I2, RAD54L, ANO10, MIR320C1, RPL18, PSMA3-AS1, DVL2, LDLRAP1, CSNK1A1, TFIP11, PPP4R3B, LOC105372705, PCBP1, AHNAK2, SRSF11, LINC01431, PRKAR2A, ZNF274, JUND, UQCC3, FES, ZC3H15, MT-TR, ASNSD1, ENSG00000257570,
SIDT2, VAMP4, CIRBP, KDM8, MYB, ENSG00000260899, CIDECP1, HEATR5A, PI16, TUBB4BP5, BRD3OS, UBFD1, RPL8, AC016773.1, VPS52, COPS4, MRPL53, H2AC20, SNRPB2, SF3A3, ENSG00000249673, GOLGA2P11, MADD, TBC1D14, RNF26,
CALM3, NXF1, ENSG00000251298, ZNF606, C11orf71, NRL, TMEM184C, KRTAP4-1, DRG2, CC2D1B, ENSG00000279509, PPIL4, BRD10, ACO2, EARS2, TDH-AS1, AL133320.2, UBE2D3, CNPPD1, CSMD1, ZDHHC24, ZNF432, DCTN6-DT, ZNF598, EIF2B3,
ENSG00000278893, CD46, PCBP2, SPHK2, PPP2R5A, TSACC, YARS1, TUBA4A, HEXIM1, LAMTOR1, APH1A, VGLL3, CHD9NB, NPAS4, VPS13D, ENSG00000205794, CITED2, CDIPT, H1-3, LINC01387, ENSG00000263963, RPS15AP21, RPL15, H2BC5, TOMM22,
SLC3A2, AP4B1, LGALS12, RNU4ATAC, RAD9A, MT-ND4L, ENSG00000278050, IGFLR1, STT3B, AC243571.2, RPL36, PRC1, HDDC3, ERO1B, DPY19L4, SH3D19, ENSG00000236107, XPO1, METTL25, AC092720.1, RNU6-1177P, SNORA57, ARMH4, EGR1, BCCIP,
MT-TF, MT-ND4, NACC1, HSF4, TTC38, GMPR, ENSG00000279602, LONP1, CIPC, AC133550.3, HPS1, SCYL3, KLC2, HEXIM2, CBLL1-AS1, RAF1, ENSG00000233711, OSBPL8, H1-10, C11orf24, SYCP2, RPL26, C2CD5, TCF12, KLF6,
MYCBP, CCNL1, MIR3188, RPS6, AL355490.2, FAM13B, STAT1, NUP153, AC118653.1, WIZ, ABCB6, SH3BP2, ZNF142, EEF2, PDE4A, MIR4727, BANP, PALM3, INO80, PTPN11, Z93241.1, UROS, GNE, RETREG2, TNPO2,
RPS9, TEX2, MIR3181, MYO1D, PIGO-AS1, ALKBH1, CARF, ENSG00000248711, CEPT1, FBXL17, TRPM2, RFESD, STK4, FUT6, CACTIN, ENSG00000224117, RHBDF1, AP001269.4, TKT, HNRNPH1, PDLIM7, SMARCC2, MROH6, CD209, RNU6-1242P,
ATP2B4, TUT4, RNASEH2A, NNT, BICD1, MIR4515, WARS1, ASAP1, SLC9A1, LRBA, UBC, METTL14-DT, ZNF148, UQCC2, RNVU1-26, SPTLC1, ZNF787, MIR4522, SIPA1, RN7SL83P, POC1B-GALNT4, PPP1R12B, LINC01298, SPPL2A, ENSG00000206417,
SNRPC, PLEKHG2, ENSG00000249175, ENSG00000105793, SEPHS1, ENSG00000139323, TM4SF19-AS1, WSB1, VPS35, ZC3H4, SLC25A42, SECTM1, DNAJB2, FRY, ARHGEF16, NIPAL3, TAF4, GJB7, CCDC106, FNBP4, SLC35F5, SRXN1, TXN, NKIRAS1, NCOR2,
NDUFB1, SRSF3, PRKAG1, TCAF1, UBB, INTS9, IL2RB, ZMIZ2, TRMT1, SIAE, AC011939.2, RPS15, RPS20, VEGFC, AC004825.2, LARP7, LINC01703, MYRFL, P3H2, MAGT1, CFL1, LOC100506444, HMGA1, GALK1, H2BC9,
LINC01089, THRA, RAP1GAP, EXOC2, EZH2, GTF2H4, ADGRL1-AS1, GSTT4, COX20, AL139383.1, ENSG00000237753, PI4KA, PITPNM1, ZNF19, DCUN1D2, FMN2, BZW2, USP31, FBXW5, DENND4B, PISD, ACTB, JRK, FOXP2, RN7SKP247,
SRPRB, DSP, ZNF319, MYLIP, CCDC18, NSMCE1, ST6GALNAC6, ZDHHC7, DEPDC5, CKLF-CMTM1, PINK1, LOC388282, DYNLL2-DT, AL731577.2, ZNF767P, JADE1, DNM1L, CALY, FBXL3, HEATR5A-DT, SLC44A1, PRDX5, NFATC3, WDR25, GADD45B,
BTBD7, TYW2, BBOF1, NRDC, MAEA, ANKS4B, POFUT1, HBB, RPS14, DNAJC7, UBE2I, PLA2G6, ZNF837, AL360012.1, CFAP184, SAXO6, EBF1, STOM, PEX14, DCLRE1B, MIR6853, CPEB3, RPL10, ADAT3, POLA1,
TSPOAP1, AC022098.4, ENSG00000272888, NUMA1, LARP1, NUP42, MIR5188, NR3C1, NPW, CWC25, PPP2R3C, RWDD1, ENSG00000274086, PABPC4, TDH, PLEKHG1, PSD, ENSG00000234397, ENSG00000250678, EIF4A2, LIPA, PLS3, SLC14A1, SLC39A6, EHBP1,
CHMP3, PRMT2IP, ISY1, CDIPTOSP, TUBA1C, ZNF580, MYO5A, PABPC1, TIGD1, PLA2G15, AKAP9, LINC02851, TRIAP1, AC006116.6, PSMC6, H3C12, AL137802.2, UBE2T, DRAM1, AIDA, MBD1, ENSG00000181222, EXOSC9, TMEM87A, METTL8,
AC087501.2, MRPS33, PSMD3, SLC38A9, POLDIP3, C19orf67, ENSG00000233235, ENSG00000246627, CNBD1, DERL1, H1-5, C3orf86P, SSBP4, ENSG00000230525, CXXC5, KLHDC3, COL8A2, ENSG00000277599, RSRC1, TPRN, WDR19, RAPGEF4-AS1, ENSG00000267952, RRP8, COX5B,
ENSG00000255517, LLPH, AC087190.2, ZDHHC12, MARS1, ELP2, TNRC6C, MT-TP, CSTF1, TTLL5, HIST1H3B, ACCS, HIF1AN, USP21, RPS12, CLPTM1, IER5, LOC124903619, HMGB1, AL034428.1, DPP3, IMMP1L, YPEL4, RNVU1-19, GSDMD,
CUL4A, TP53INP1, HECTD4, CLASP1, SMC5, SNORD101, ZBED4, ENSG00000232894, RNU6-430P, TMC6, AC142472.1, PEX1, TIMM10, USPL1, MRPL9, COL19A1, RNU5E-6P, RILP, AREL1, TMEM167B-DT, RSRP1, CCDC159, TAF3, ENSG00000270421, WDR81,
ENSG00000230124, THAP9-AS1, DET1, TK2, ZBTB45, ENSG00000269038, RBM48, OTUB1, ARL6IP4, TOR1AIP1, IL40, PEF1, SAMHD1, LOC124902280, RPL22, RAD51, RBM25, MIF4GD, RAB23, RHBDL1, SPATA2, TTC23L-AS1, PALB2, ENSG00000233455, RNU11,
ENSG00000214455, RIF1, ENSG00000253379, RHOF, ENSG00000263809, RNU12, PTCD1, SGIP1, ENSG00000224616, SLC75A1, MLLT6, TBC1D10B, ENSG00000228274, ENSG00000255835, GTF2A1-AS1, CHKA, MLST8, CDC25C, ING3, ENSG00000245552, GAB1, DCUN1D5, SLC4A1, COPS5, TRAPPC10,
RRAGC-DT, PUF60, CRTC1, MEPCE, RTCA, DVL3, TAF1D, SNAP29, PCNX3, SORBS1, S100PBP, RNA5SP218, LLPH-DT, APOBEC3G, ENSG00000245322, LUC7L3, LRRC47, LINC01126, TAF10, MADCAM1, ATP6V0D1, AP001437.1, VPS37D, LSM8, ZNF516,
ARL14EP, C8G, AC012368.1, ENSG00000249028, ATP5F1D, SLC2A1-DT, PEX16, NCBP3, ZNF202, ENSG00000279250, ENSG00000224856, MT-TA, AC001226.1, SDCBP, PRDX1, DNAH7, SPOCD1, ENSG00000246323, SLTM, ACOT7, ID2-AS1, HNRNPLL, CEP131, EIF3D, ENSG00000230021,
CDADC1, SKAP2, MIA2-AS1, ENSG00000262660, RPS4X, DCTN6, ACTN3, SLC6A1-AS1, TMEM8B, CRYZL1, ENSG00000269025, MRPL12, ATP5MC2, MPHOSPH9, ENSG00000211491, KMT5C, NOP56, SRRM3, ZCWPW1, PPP3CA, PXN-AS1, MAST3, H4C1, SERTAD3-AS1, MLH1,
KRAS, IRGC, C10orf143, PEA15, LCN9, FOXP1, ATG3, NINJ2-AS1, FCHSD2, ENSG00000276958, AP003555.1, BBC3, SNHG17, HMGXB4, ENSG00000223478, FBXL5, RIOK3P1, SDE2, ENSG00000281311, ENSG00000261645, TAOK3, UNC79, Z93930.2, AGFG2, GINS3,
HOOK2, NMT2, STPG1, HDGF, MHENCR, TMED5, HADHA, JAZF1, SUMO3, ZBTB11, VWA7, CHPT1, SLC12A9, PLB1, ATP8B3, ILK, LAMP1, CSNK2A1, LZTR1, ERLIN2, HADHB, BROX, ZCCHC4, CNTN3, SEC31A,
ALDH5A1, DEPDC4, RPLP0, FXN, RANBP9, SLC35A5, CTDSP1, PSMD8, PRDX2, POLE3, FCF1, CFAP20, MUCL1, PDCD2L, KAT14, USB1, ENSG00000259826, ACOT12, ENSG00000224505, ZNF169, RUNX1T1, LOC124900275, CPPED1, ACACB, CASP4,
PTPN12, SNORD54, ZNHIT3, CDC42BPG, JOSD1, ENSG00000280440, UCP2, PPP4R3A, HDAC11, CDC7, MCU, ZFAND2B, ENSG00000273155, ENSG00000256552, PLEKHA2, ENSG00000279363, SLC38A10, AKT2, ROM1, PPP2R5B, TRA2B, ODF2L, AL512288.1, SRSF7, ZNF280D,
ZC3H6, COPS9, KXD1, MAP3K11, PRPF18, ENSG00000255432, MAP4K2, INPPL1, UBE2Z, AC139530.1, RNVU1-7, MKNK2, MEF2D, LINC02290, AC147067.1, U2SURP, SFXN5, CHST12, NDUFA6-DT, SCAF11, ENSG00000253603, RNU6-603P, BOLA1, ABCA7, MYCBPAP,
MT-ATP6, H2AC11, HMGB2, SRRM2-AS1, CFAP61, AC103591.3, UBAP2L, PHLPP2, ENSG00000278144, GCHFR, BX323046.1, EXOC8, CCDC59, CCNB2, H2AZ1, ZNF251, H2AC21, ENSG00000255236, RBM28, DNAJC22, ZNF234, PRICKLE4, CDK13, PIGBOS1, ENSG00000268364,
RNU7-1, SLC41A1, ENSG00000258539, MT-TC, USP7, CATSPERD, ENSG00000279936, TNFRSF14, Y_RNA, MIDN, IKZF4, MED13L, SEC11A, VPS37C, LOC124900316, RPL28, CDKL3, ENSG00000258101, EHD1, ENSG00000258790, TRIM11, TNKS2, GTF2A1, GLUL, OGG1,
RPSAP13, ACE, SEC14L1, BSG, DGKA, DYNLT4, VPS13B-DT, SLFN13, RCOR1, LOC124900343, COX19, ATF4, HES6, SNORD13, KLF15, MGAT1, TNFRSF4, HDAC4-AS1, OGFOD2, MT-RNR1, MTCYBP23, CREB1, STK35, KPNA6, RAB27A,
SNRPA1, TBC1D10A, GFAP, FIRRM, CREB3, ID2, CCT7, TRAPPC4, CCDC30, ENSG00000279212, ARHGEF1, FAM114A1, PHF12, PRORP, ATXN7L3B, ENSG00000231967, MTND6P4, NDC1, LOC101926907, TROAP, FTL, AC112242.1, STK4-DT, SLC4A2, AL021878.2,
HSPA2-AS1, BLTP1, ENSG00000206828, AC024610.2, MIB2, ST3GAL4, AC010336.3, MADD-AS1, AC103691.1, RPS7, SLC2A1, ENSG00000267751, LIPT1, DTNA, PPP5D1P, UBE2J2, CDC25B, KDM1A, NFIA, KLHL22, ARIH2, CNOT4, BUB1B, AHR, HEXA,
NFE2, ATG2A, SNORD26, AC011468.5, USP25, GMFB, MYL6, POLR2C, DNAJB6, METTL18, TRIB3, CSKMT, SHFL, SNRNP48, HPN, ATP13A3, EML3, KRTAP1-1, IDH3A, ZNF672, ASCC3, ELP4, TRAF3IP3, CCNA2, CIB2,
NFYB, TIFAB, CLP1, MIPEP, SLBP, DDX46, DPH1, LRP12, ENSG00000256206, PLAGL2, SPRTN, DBP, CLUL1, SNHG7, C11orf98, MON1B, RRP12, C19orf48P, BCS1L, MTRFR, MARK4, RBFOX3, BTBD1, PHF5A, CALM1,
PRADC1, RBM12B, SRPK1, TMEM167B, ENSG00000238164, WFDC2, ENSG00000255050, G3BP1, ENSG00000233058, AC116366.1, ENSG00000248406, TRIM41, ENSG00000262001, YAF2, CSPP1, DNAI4, URB2, DOCK6, SIKE1, FANCD2, ENSG00000251744, SNF8, XPO5, SMARCD1, PCGF3,
SIAH2, DRAM2, ENSG00000231150, COX7A2, DPM2, ANKRD44, FSCN1, MTCO3P12, PCBP1-AS1, PSCA, GLIPR2, KDM5B, SAE1, AC007278.1, SNRPA1-DT, ENSG00000273654, RELA, METTL14, ZNF518A, ZNF207, SF1, CNNM3, OGFOD3, DYRK1A, RIMBP3,
TNKS2-DT, USP35, SLC1A5, GPR137, IRF2BP1, AURKA, TAF5, RNA5SP106, ARAP1, MYZAP, MPPE1, MELTF, ENSG00000226659, PAK4, PEX13, LINC01264, AC087752.3, RNU5A-1, H2BC21, RUFY1, SLC9D1, RPS15A, EIF3H, KIFC3, TMEM138,
THOP1, TJP1, DUSP22, SRSF6, PYCR2, ATP6V0D1-DT, TSGA10, MRPS15, KIAA0753, EPM2AIP1, SNORD43, SNX14, FGL1, AP5S1, NFX1, SPTB, SH2B1, RPL41, AGAP3, ANKRD29, ENSG00000258358, KIAA0232, KLF1, AL139288.1, LINC02202,
NKAPL, ENSG00000228393, MTND5P11, VPS13B, CTNND1, AC015912.3, TRMT112, MYL6B-AS1, EEF1AKMT2, SAXO5, NDUFA5, ORC6, ANXA2, NEAT1, TMEM41B, ZBTB35, MIR130AHG, SERTAD3, KMT2E, SRRM1, WASL, RABGGTA, ABHD5, UQCC4, RPA1,
LOC124903523, GMEB2, XBP1, EPCIP-AS1, SNORA50C, TTI2, SCAMP4, PRKCH, PKN2, ERCC1, YIPF1, CKLF, TMEM151A, JUNB, IRF9, MT-TN, H4C16, AC002470.1, ASF1B, U2SURP-AS1, TFRC, MAN1A1, H2BC11, ENSG00000255045, LRFN3,
CCDC69, AMBRA1, GFI1, SOS1, RPL9P14, AC007686.3, ABCB9, FAH, ZNF394, KLHDC10, HEXA-AS1, PSMA1, ARHGAP44-AS1, MRPS23, PCID2, SNHG1, AC120498.9, AC093503.1, PYM1, ENSG00000259164, SNHG25, ENSG00000227513, SUSD1, TBPL1, RCN2,
EHMT1, SNORD118, ARID4A, PRPSAP1, TCEA1, LACTB, LBHD1, PCIF1, SEH1L, DCDC1, ENSG00000260729, ALB, ENSG00000256028, HDAC4, TLN1, ARL15, UBE2B, SLC22A16, NLRX1, POLE, DNAJB4, SWSAP1, ARHGEF37, OR2L6P, ENSG00000249664,
POMT1, VPS28, CFAP77, SAXO3, H6PD, CYLD-AS1, AC013394.1, PIP4K2B, SNORD27, AL356289.1, CBLL1, SECISBP2, SRRM2, VPS39, NDUFA3, LINC02659, PARP1, COX16, KPNA1, BCAS4, GCNT1, RPS25, KCMF1, SNX18, ENSG00000233396,
GUSBP5, ENSG00000273345, ZNF606-AS1, NDUFB7, TAF5L, CPSF4, NDUFA6, C17orf75, TRIM25, RBM22, GANC, PAXBP1, ESCO2, PUS10, CHRAC1

Factor: NCOA4 (nuclear receptor coactivator 4)
